inosine triphosphate
Homo sapiens, DSigDB

Evidence: text mining of abstracts

Genes named with it (6):
- ATP8A2 (ATPase phospholipid transporting 8A2): PMID 24567403, 24040028, 20534490, 24435797, 20055755, 22531138
- HBB (hemoglobin subunit beta): PMID 20035347, 24330956, 22158703, 21544018, 23867320
- ITPA (inosine triphosphatase): PMID 23937046, 20081199, 23969025, 20936128, 23770441, 23385455
- MTG1 (mitochondrial ribosome associated GTPase 1): PMID 23937046, 22906884, 20534490, 24435797, 20055755, 22531138
- PRG4 (proteoglycan 4): PMID 22729832, 23913253, 21346379, 24237984, 23664510, 22127320
- SLC25A1 (solute carrier family 25 member 1): PMID 20584084, 22122229, 22872095, 23922959, 20933549, 21376706
